# organic cyclic compound binding

Organism: Homo sapiens
Source: miEAA, miRPathDB GO Molecular function mature

microRNAs (288):
hsa-let-7a-5p, hsa-let-7b-5p, hsa-let-7c-3p, hsa-let-7c-5p, hsa-let-7e-5p, hsa-let-7f-2-3p, hsa-miR-1-3p, hsa-miR-1-5p, hsa-miR-100-5p, hsa-miR-101-3p, hsa-miR-103a-3p, hsa-miR-106a-5p, hsa-miR-106b-3p, hsa-miR-106b-5p, hsa-miR-107, hsa-miR-10a-3p, hsa-miR-10a-5p, hsa-miR-10b-5p, hsa-miR-1178-5p, hsa-miR-1184, hsa-miR-1207-5p, hsa-miR-1208, hsa-miR-1226-3p, hsa-miR-1229-3p, hsa-miR-1245b-5p,
hsa-miR-1246, hsa-miR-1255a, hsa-miR-1255b-5p, hsa-miR-1257, hsa-miR-125a-5p, hsa-miR-125b-5p, hsa-miR-1260b, hsa-miR-1277-5p, hsa-miR-1296-5p, hsa-miR-1301-3p, hsa-miR-130a-3p, hsa-miR-133b, hsa-miR-135a-5p, hsa-miR-138-5p, hsa-miR-139-5p, hsa-miR-140-5p, hsa-miR-141-3p, hsa-miR-142-5p, hsa-miR-144-3p, hsa-miR-145-5p, hsa-miR-146a-3p, hsa-miR-148a-3p, hsa-miR-149-5p, hsa-miR-153-5p, hsa-miR-155-5p,
hsa-miR-15a-5p, hsa-miR-15b-5p, hsa-miR-16-5p, hsa-miR-17-3p, hsa-miR-17-5p, hsa-miR-181a-2-3p, hsa-miR-181a-5p, hsa-miR-181b-5p, hsa-miR-181c-5p, hsa-miR-181d-5p, hsa-miR-182-5p, hsa-miR-183-3p, hsa-miR-183-5p, hsa-miR-185-5p, hsa-miR-186-5p, hsa-miR-18a-3p, hsa-miR-18a-5p, hsa-miR-190a-3p, hsa-miR-193a-5p, hsa-miR-193b-3p, hsa-miR-195-5p, hsa-miR-196a-5p, hsa-miR-196b-3p, hsa-miR-196b-5p, hsa-miR-197-3p,
hsa-miR-199a-5p, hsa-miR-199b-5p, hsa-miR-19a-3p, hsa-miR-19b-3p, hsa-miR-200a-3p, hsa-miR-200a-5p, hsa-miR-200b-3p, hsa-miR-200b-5p, hsa-miR-200c-3p, hsa-miR-203a-3p, hsa-miR-205-5p, hsa-miR-2053, hsa-miR-206, hsa-miR-20a-5p, hsa-miR-21-5p, hsa-miR-210-3p, hsa-miR-2115-3p, hsa-miR-215-5p, hsa-miR-218-5p, hsa-miR-22-3p, hsa-miR-221-3p, hsa-miR-222-3p, hsa-miR-223-3p, hsa-miR-23a-3p, hsa-miR-23b-3p,
hsa-miR-24-3p, hsa-miR-25-3p, hsa-miR-2681-5p, hsa-miR-26a-5p, hsa-miR-27a-3p, hsa-miR-27b-3p, hsa-miR-2909, hsa-miR-296-3p, hsa-miR-29a-3p, hsa-miR-29b-3p, hsa-miR-300, hsa-miR-301a-5p, hsa-miR-301b-5p, hsa-miR-30a-5p, hsa-miR-30b-5p, hsa-miR-30c-5p, hsa-miR-31-5p, hsa-miR-3142, hsa-miR-3173-5p, hsa-miR-3191-5p, hsa-miR-320c, hsa-miR-320d, hsa-miR-323a-3p, hsa-miR-324-3p, hsa-miR-324-5p,
hsa-miR-329-5p, hsa-miR-331-3p, hsa-miR-33a-5p, hsa-miR-33b-5p, hsa-miR-340-5p, hsa-miR-342-3p, hsa-miR-342-5p, hsa-miR-34a-5p, hsa-miR-34b-3p, hsa-miR-3606-3p, hsa-miR-361-5p, hsa-miR-3668, hsa-miR-3680-3p, hsa-miR-3688-3p, hsa-miR-3692-3p, hsa-miR-374a-5p, hsa-miR-376c-3p, hsa-miR-378a-3p, hsa-miR-381-3p, hsa-miR-3921, hsa-miR-3925-3p, hsa-miR-3973, hsa-miR-410-3p, hsa-miR-412-3p, hsa-miR-422a,
hsa-miR-423-3p, hsa-miR-423-5p, hsa-miR-424-5p, hsa-miR-425-5p, hsa-miR-4261, hsa-miR-4262, hsa-miR-4278, hsa-miR-429, hsa-miR-4302, hsa-miR-4446-3p, hsa-miR-4452, hsa-miR-4467, hsa-miR-4504, hsa-miR-4509, hsa-miR-4519, hsa-miR-4529-5p, hsa-miR-454-5p, hsa-miR-455-5p, hsa-miR-4653-5p, hsa-miR-4683, hsa-miR-4699-3p, hsa-miR-4712-5p, hsa-miR-4748, hsa-miR-4753-5p, hsa-miR-4776-3p,
hsa-miR-4795-3p, hsa-miR-4799-5p, hsa-miR-484, hsa-miR-491-5p, hsa-miR-494-3p, hsa-miR-497-5p, hsa-miR-503-5p, hsa-miR-505-3p, hsa-miR-505-5p, hsa-miR-513a-3p, hsa-miR-513c-3p, hsa-miR-518b, hsa-miR-518c-3p, hsa-miR-519c-3p, hsa-miR-520d-5p, hsa-miR-524-5p, hsa-miR-539-5p, hsa-miR-541-5p, hsa-miR-548a-3p, hsa-miR-548a-5p, hsa-miR-548ab, hsa-miR-548ad-5p, hsa-miR-548ae-5p, hsa-miR-548ak, hsa-miR-548am-5p,
hsa-miR-548ap-5p, hsa-miR-548aq-5p, hsa-miR-548ar-3p, hsa-miR-548ar-5p, hsa-miR-548as-5p, hsa-miR-548at-5p, hsa-miR-548au-5p, hsa-miR-548av-5p, hsa-miR-548ay-5p, hsa-miR-548az-3p, hsa-miR-548b-5p, hsa-miR-548bb-5p, hsa-miR-548c-3p, hsa-miR-548c-5p, hsa-miR-548d-5p, hsa-miR-548e-3p, hsa-miR-548e-5p, hsa-miR-548f-3p, hsa-miR-548g-3p, hsa-miR-548h-5p, hsa-miR-548i, hsa-miR-548j-5p, hsa-miR-548k, hsa-miR-548l, hsa-miR-548n,
hsa-miR-548o-5p, hsa-miR-548w, hsa-miR-548y, hsa-miR-558, hsa-miR-5582-3p, hsa-miR-559, hsa-miR-5680, hsa-miR-5681a, hsa-miR-5689, hsa-miR-5692a, hsa-miR-5700, hsa-miR-582-5p, hsa-miR-597-3p, hsa-miR-607, hsa-miR-6077, hsa-miR-6081, hsa-miR-6083, hsa-miR-613, hsa-miR-615-3p, hsa-miR-628-5p, hsa-miR-6512-5p, hsa-miR-652-3p, hsa-miR-653-5p, hsa-miR-654-3p, hsa-miR-671-5p,
hsa-miR-6716-3p, hsa-miR-6732-5p, hsa-miR-675-5p, hsa-miR-6754-3p, hsa-miR-6769a-5p, hsa-miR-6769b-5p, hsa-miR-6783-5p, hsa-miR-6797-3p, hsa-miR-6799-3p, hsa-miR-6804-5p, hsa-miR-6809-3p, hsa-miR-6835-3p, hsa-miR-6837-3p, hsa-miR-6838-5p, hsa-miR-6845-3p, hsa-miR-6881-5p, hsa-miR-7-1-3p, hsa-miR-744-5p, hsa-miR-770-5p, hsa-miR-7846-3p, hsa-miR-8054, hsa-miR-8076, hsa-miR-874-3p, hsa-miR-877-3p, hsa-miR-877-5p,
hsa-miR-9-5p, hsa-miR-92a-1-5p, hsa-miR-92a-2-5p, hsa-miR-92a-3p, hsa-miR-92b-3p, hsa-miR-93-3p, hsa-miR-93-5p, hsa-miR-935, hsa-miR-944, hsa-miR-95-5p, hsa-miR-96-5p, hsa-miR-99a-5p, hsa-miR-99b-5p
